# Klf5

Organism: Mus musculus
Source: miEAA, TransmiR Transcription factors precursor

microRNAs (127):
mmu-let-7i, mmu-mir-101c, mmu-mir-12180, mmu-mir-12185, mmu-mir-12196, mmu-mir-125b-1, mmu-mir-135b, mmu-mir-137, mmu-mir-149, mmu-mir-1894, mmu-mir-190a, mmu-mir-191, mmu-mir-1929, mmu-mir-1936, mmu-mir-1942, mmu-mir-1958, mmu-mir-1963, mmu-mir-1970b, mmu-mir-207, mmu-mir-21a, mmu-mir-23b, mmu-mir-24-1, mmu-mir-26a-2, mmu-mir-27b, mmu-mir-290a,
mmu-mir-291a, mmu-mir-291b, mmu-mir-292a, mmu-mir-293, mmu-mir-294, mmu-mir-295, mmu-mir-3062, mmu-mir-3063, mmu-mir-3066, mmu-mir-3075, mmu-mir-3084-1, mmu-mir-3088, mmu-mir-3093, mmu-mir-3094, mmu-mir-3095, mmu-mir-3109, mmu-mir-32, mmu-mir-33, mmu-mir-331, mmu-mir-339, mmu-mir-3473d, mmu-mir-3473e, mmu-mir-3569, mmu-mir-3967, mmu-mir-423,
mmu-mir-425, mmu-mir-484, mmu-mir-546, mmu-mir-5620, mmu-mir-6236, mmu-mir-6347, mmu-mir-6369, mmu-mir-6374, mmu-mir-6394, mmu-mir-6400, mmu-mir-6405, mmu-mir-6409, mmu-mir-6416, mmu-mir-6418, mmu-mir-6539, mmu-mir-6540, mmu-mir-6541, mmu-mir-664, mmu-mir-6896, mmu-mir-6900, mmu-mir-6901, mmu-mir-6907, mmu-mir-6909, mmu-mir-692-1, mmu-mir-6920,
mmu-mir-6926, mmu-mir-6927, mmu-mir-695, mmu-mir-6951, mmu-mir-6952, mmu-mir-6963, mmu-mir-6967-2, mmu-mir-6970, mmu-mir-6971, mmu-mir-6986, mmu-mir-6997, mmu-mir-6998, mmu-mir-7001, mmu-mir-7003, mmu-mir-7005, mmu-mir-7009, mmu-mir-7017, mmu-mir-7022, mmu-mir-7024, mmu-mir-7033, mmu-mir-7036b, mmu-mir-7038, mmu-mir-7039, mmu-mir-7042, mmu-mir-7044,
mmu-mir-7065, mmu-mir-7070, mmu-mir-7073, mmu-mir-7077, mmu-mir-7078, mmu-mir-708, mmu-mir-7090, mmu-mir-7219, mmu-mir-7220, mmu-mir-7229, mmu-mir-7233, mmu-mir-7237, mmu-mir-7578, mmu-mir-7647, mmu-mir-7653, mmu-mir-7655, mmu-mir-7661, mmu-mir-7663, mmu-mir-7674, mmu-mir-7677, mmu-mir-7682, mmu-mir-7687, mmu-mir-8097, mmu-mir-8098, mmu-mir-8109,
mmu-mir-8120, mmu-mir-9-1
